CHLA57
Homo sapiens, Harmonizome dataset DepMap CRISPR Gene Dependency

Primitive Neuroectodermal Tumor cell line (Cancer Dependency Map)

Link: https://depmap.org/portal/cell_line/ACH-001033
Set type: cell line
Association: gene-cell line associations by sensitivity of cell line to gene knockdown
Measurement: relative cell proliferation

Genes (1545):
CCK, KIAA0408, ZNF154, IL16, SCUBE2, EPCIP, CLUL1, MGAM, TAS2R41, MNDA, FAM174A, ZNF432, LSP1, FHIP2B, MYOCD, ASXL3, BTN1A1, DOP1B, ADORA2B, CADM2, CFAP95, TMEM139, TRIM21, EDAR, PRPSAP1,
LAMA4, FBXO38, C1orf174, BBIP1, GH1, CTSO, SLC75A1, FARP2, FBXO45, CRYGS, DPYSL2, SYTL5, PADI4, RNF167, ZNF18, PHYHIP, CABLES2, ZNF211, FUZ, EID3, KCNK18, BRINP3, FAM24A, SLC4A10, PRIMPOL,
MAP3K10, CD99L2, RNF112, KBTBD4, CYBC1, INTU, OLIG1, IL20RB, PBXIP1, TRAPPC3L, FAM241B, ART1, KRTAP6-2, EFEMP1, EDNRB, GMIP, LYG2, THUMPD2, MYH2, NRAP, SMIM21, ANXA6, LIPI, INSL4, CHMP2B,
AMIGO3, NIPA1, ZNF101, GUF1, SUCLG2, NT5C2, CERK, FOXS1, PCSK4, SLC22A23, TMOD1, GALC, TMEM169, MTA3, FBXO30, IGSF5, PRSS22, ATP8A2, PXMP4, CD93, CDKL4, MYO1D, APLP2, SH2D7, CDCP1,
CFI, C2orf72, TTYH1, PLCD1, MAML3, BLOC1S5, AVPI1, NNT, ARRDC1, OSTF1, RPRM, ZNF708, VWA5A, PASK, AP1S3, CX3CL1, PTPDC1, SLC35F3, CC2D2A, IL17RB, UCN3, AKAP4, EHD3, UBQLNL, OR8D4,
LMF1, AKAP10, EFHD2, ZDHHC2, IZUMO4, ZNF329, ADCY9, QDPR, ZSCAN25, POU4F3, TSPOAP1, PPT2, KIF26A, CLIP4, TFPI2, CAMSAP1, RERG, KLHL36, TRIM31, PHLDB3, TMEM39B, PTK2B, CALCA, CCN5, SMIM12,
ZNF524, TCEAL2, SLC18A2, CEP76, CIB2, ZNF141, SCN5A, CDC42EP3, COBL, P2RY13, MCCC2, ANGPTL6, ZP2, SH2D4B, OTUD1, LIM2, AMDHD1, PLEKHJ1, PRDM5, TYMP, PLA2G1B, HECTD2, LRP12, ZSCAN22, NCOA1,
ARLN, TOGARAM1, CLEC1A, RESP18, PPP1R14C, NLRP12, BTG1, PCDHA1, UGT1A3, LRRC30, SMO, NOAZFP, UBL3, HTRA1, HR, SVIL, GLP2R, BRI3BP, APBB2, NUDT19, MAGEE2, RNF150, PGAM5, DNAJC25, MLH3,
TREX2, TGOLN2, MS4A4A, ERO1B, BICRAL, PON2, TFEB, CACNA2D3, TRIM32, GPATCH11, MS4A6E, CCDC69, CGB7, MYO6, SLC67A2, ANKRD37, PEPD, EBF2, NOG, HCAR2, TREML4, OR2V2, ADRA1D, EDIL3, COQ8B,
NANOS3, TMEM132A, ALOX15, MMP15, WDR90, C1orf53, SAMSN1, BNIP3L, ADAMTS15, TDRD1, DMAC2L, ZC4H2, FKRP, PHLDA1, BLOC1S6, MRFAP1L1, EDA, PTPRZ1, CCDC9B, NDUFA7, LRRC38, DKK2, HSPA12A, CCDC142, THAP8,
CSMD2, TNMD, CMTM3, SLAMF8, CBLC, ROBO2, ASGR1, TBC1D9B, CPN2, SHISA4, ASTN2, NRG2, CD3G, POMK, NRGN, KLK15, CTSZ, TMEM140, L3MBTL1, SPTBN2, OASL, REPS1, GARIN5A, DNER, C3,
IL6R, SLC2A14, NT5DC3, ANKRA2, IGF2R, RRP8, MC5R, EMC9, OR5I1, SEC14L3, SRI, TMEM187, ZNF518B, ROBO3, FLT1, SSPN, COL4A6, RTL9, SMIM20, RAB27B, CTTNBP2, HCST, PRODH2, TECPR2, LGALSL,
PPIP5K1, SLURP2, GJB7, OR10A3, NTF3, SPHKAP, CHST14, ZNF189, ZNF324B, LYST, MKX, DTHD1, GPX1, WHR1, RHOBTB3, SMTN, MRGPRX2, CAPZA2, CFAP58, ERLIN1, DDR2, TRPA1, KLLN, LRRN4, SLITRK4,
KIF3B, PPP1R42, B4GALT7, SFXN5, ZNF280B, GJA9, IFT22, KBTBD11, SLC25A23, SPMIP10, DNPEP, CHRND, ZNF37A, SNPH, USP44, IL12A, ZNF92, ETV2, SLC2A9, APH1B, KLHL24, PDP2, PRMT2, WDR72, MLANA,
TNNT1, GPRIN2, LRP1B, FASTK, MAP3K20, RNF220, PDLIM4, ZNF84, GXYLT1, TCEAL5, SPRY3, SPTA1, CFAP210, CARMIL2, RADIL, SRSF5, DNAAF1, RPGR, GIPC1, FRMD3, FOS, GALNT4, CACHD1, OBSL1, NT5C,
USP35, PAQR3, SCNN1A, CSRP3, RGS17, SOST, TLCD3A, CDK20, THBS2, TNFRSF21, FASTKD3, VASP, SNN, TSPYL1, ZDBF2, CD68, CLIC2, VWDE, EFNA2, SACK1E, APLP1, LHFPL5, PDGFC, SPATA12, CMTM1,
OR10W1, OTOP2, KBTBD6, ZNF552, OR2B3, UBAP2, CCDC122, KAT2B, APOD, ADGRE2, CEACAM3, FST, KPTN, NMNAT3, GGCT, TMEM151A, MYEOV, MCCD1, PCDHGA10, OTOF, ZNF277, ZNF33A, HLX, ZUP1, STK39,
MAB21L3, ZNF287, CRYL1, SLC25A14, SPSB3, LUZP1, LTK, SLC22A5, ATCAY, CLSTN1, GLA, P3H1, ZNF136, RNF144A, ATAD1, HHATL, ACSL1, NIPSNAP2, SLC18A1, ADAMTSL3, FAM162B, OPHN1, POFUT4, LAMA5, MAGEB1,
CGAS, LGALS3, BCL2L13, TRPM4, SYDE2, DEFA6, SSH3, TTLL11, TRNP1, GGCX, RHBDD2, SIRT7, PSKH1, EBI3, TRMT61B, FZD1, HELB, ASCL4, EFNA4, ASAH2, NKAIN2, CCDC9, EML2, VASH1, COMMD5,
PPARA, ARL5A, CDH17, LGSN, CCL2, MAGEB16, ZNF587B, MCEE, TBX22, THEM4, FSTL5, GPR26, SGPP1, STK32C, SECISBP2L, ARTN, INPP4B, LRRC47, GPR20, ADGRG4, CLPSL1, NIPSNAP3B, SPACA4, RFXANK, TTC9C,
FUNDC1, FADS6, CSPP1, GSTA2, GLIS2, SPINK4, SH3D19, LATS1, NPS, DNAJC6, STK25, LAYN, RASGRF1, VWCE, CEACAM1, THBS1, RSPO3, RAB37, SLC35E4, COX7A2L, ABHD1, ATP8B4, C2CD5, HECW1, TAGAP,
C2CD4C, KLK4, PRF1, ATP8B3, SIGLEC10, RNF17, PRRT1, FGF12, AMDHD2, TEF, MAP3K7CL, NFKB2, HCRT, SPOCD1, ZBTB43, EID2B, NDUFA12, ZNF205, SLC17A4, GPRC5B, ELMO3, ZNF347, NINJ2, CRYAA, DNPH1,
FGF3, LCMT2, LACTB2, TMEM160, GID4, INSM2, MAGEH1, RP2, LYRM7, MECP2, RPS6KA5, GRAMD4, MKS1, MAP1B, CIMAP1A, SLC10A2, TRIM9, BNIPL, TULP1, TRO, SLC7A2, ROPN1L, ANO6, MALT1, CTDSP2,
NAPRT, ZBTB22, ARRDC2, CSRNP3, VCPKMT, TMEM64, FUOM, HLA-DQA2, TMEM202, PGAM4, TMPRSS11F, L1TD1, GALNT5, KIAA0586, FGF7, TRAPPC10, SLC17A9, SLC5A6, ERAP2, SLC47A1, CAPS, CTTN, TTLL4, ATP6V0E2, DDX53,
NFKBIL1, ZNF322, CD84, YTHDC2, TRIM36, HORMAD1, GDPD2, C17orf67, DPP9, FGF10, EGR1, ZBTB48, OR5P2, QTMAN, MS4A7, CMTM8, KRT37, ISM2, TAS2R3, TSNAX, CCAR2, H2BC1, ACTRT1, ZNF541, UNC5B,
ACOT13, CRTAM, P2RX2, PADI2, LDLRAD2, NHSL1, TBX2, SLC25A32, CLEC11A, AADAT, COMMD8, STPG1, C22orf39, GIMAP2, TMEM80, ANHX, SLC39A3, LRP3, KCTD6, KLF14, ADGRG2, KCNH8, OR51D1, TSPAN4, ANGPTL4,
CNPPD1, TRMO, NR4A3, KLF10, WIPI2, PRRG4, ZNF611, HERC3, FGB, OR4K14, B3GAT1, CIMAP1C, EFCAB12, GBP1, ACRV1, NACC1, ZCWPW1, FUCA2, CACNA1C, TUSC1, ZSWIM1, MYL11, SLC9A9, TOPORS, GALNT7,
FAM174C, PLA2G4A, PDF, CPA4, UCP3, ITGA6, ACTR3B, SS18L1, FREM2, TYW3, RSPH6A, SLAMF6, MYBPC2, HOXC4, CCDC120, MYOD1, ARFGAP1, CPLX4, DORIP1, AUNIP, SP4, NYAP1, NME1, APBA3, URGCP,
DECR1, SAMD5, CD164L2, IL24, S100A1, OR8J3, OR2AP1, NIBAN3, MYL5, OR7C2, UGGT2, KLK5, HACL1, TMEM35A, HACD3, NAGPA, TSPAN32, SPSB4, CHD2, FBXO2, TNFRSF4, PCMTD2, JPH4, OSBPL10, BIVM,
SERPINB1, SULF1, SCRN2, EGFL7, OAZ2, CSAG1, LYPD4, GAGE12H, OTUD7B, PELI1, REEP6, TMC3, DNAJC5B, WDFY3, MYRIP, RAB3A, PDSS2, RIDA, TTYH2, SPACA9, PTPN14, RAB11FIP3, ANAPC7, SDF2, PMM1,
ALKAL1, MYH1, MOAP1, NBEA, B3GNT2, STK35, ZNF688, PTH2, MROH9, NRIP3, SLFN12L, C14orf119, WBP1L, RGS22, H2BC14, CFAP45, SORCS2, OR2T12, ADAD2, TMEM44, ARHGAP12, ADPRM, DENND2A, SMIM11, GORAB,
VGLL1, GREM1, GGH, ADAT1, GULP1, KLHL14, ITGA10, CASQ2, ARHGEF15, WNT11, RHOD, SLC44A3, PRTFDC1, CSNK1G1, OR51A7, KIF13B, ZNF337, DOCK8, CPTP, ARSH, TMEM170A, PILRB, IL36R, C16orf95, SAT1,
KIAA0930, ZSWIM3, SOX10, LENG9, SETMAR, AFF4, ORMDL1, STON2, MTDH, POLM, NR2F6, FAM168A, CCDC38, PABPC1L, NPTX2, C7, CYBA, SNX32, DCLK2, PCDHGA6, SPATA7, DHTKD1, STK38L, GPR180, TMEM33,
ACYP2, MYPOP, MRFAP1, G6PC1, ABRA, SECTM1, MMP17, CDK17, SELENOH, DNAJC15, PAPLN, LPL, TSTD1, OR6Y1, SSBP4, FAM161A, CORO7, CZIB, ZNF787, CCL28, KRTAP5-6, RUFY3, TENT4A, ZMYM2, IFI6,
RASAL3, STX10, TMEM63A, POPDC3, WDR37, TWF2, HAND1, DEFB119, RGSL1, TENT5A, TAS2R43, THPO, MBLAC1, ZCCHC4, SAYSD1, TMEM232, ZNF620, BRI3, ZSWIM6, ZNF586, CLDN6, SGK2, PMFBP1, GLI4, VPS26B,
SLC38A12, CXCR4, PDHB, ULBP2, ZBTB12, BTRC, MICALL2, GDNF, RABL2A, CDKN2AIP, HES3, BAG2, MMRN1, ATP8A1, AKAP8, CD1C, SLC2A13, RAB12, SUCLG1, RAB43, PGRMC2, EID1, CLCN6, PSMD9, PSPH,
ABCB6, ELK3, NAALADL2, SLC15A1, LUC7L, FNDC3A, HSPB9, CDC42EP5, TCF7L1, ACTL10, RNF183, ARHGAP33, PLOD1, HERC6, IQCN, UPF3A, TSLIG3A, REXO5, MYCL, CLDN1, KRABD1, ZNF816, FXYD6, FAM47E, N4BP2,
CNBD1, CCDC71, NEO1, SERPINB10, CALU, NRXN2, PIR, CAVIN4, TPP2, PCDHA12, LPAR3, GNB5, SLC25A22, KDF1, ZNF670, DAOA, IGSF6, NUDT3, ZNF784, SIGLEC12, SRSF4, NECAB2, PAOX, IL21, ARMCX1,
SLC38A9, SACS, SLC35F2, BTN2A2, ZNF417, MMUT, ACRBP, TSPO, FGR, SMPD4, KIAA0753, EMILIN3, APC2, PRDM13, TIGD5, RTL10, SERHL2, ABAT, CYTH4, CD200R1, FXYD7, ST6GALNAC1, PFKFB4, ZNF181, H2BC18,
GPX8, TAAR5, INO80E, SLC35D2, SLC35G1, NT5DC1, SP6, MIEN1, TCEAL7, CSRNP2, KRTCAP2, CARMIL1, PRDM16, NT5M, OXNAD1, TSPAN3, PIK3R2, CYP4A11, SCN1B, CTDSPL, XKR8, TNFRSF1B, GDF1, PCDHA8, PCDHGC4,
DCAF12, DCAF12L1, TSLIG3C, ZBTB40, CATSPERG, PPOX, CEP128, DBNDD1, CREB3, ADGRG6, TM9SF4, APOA5, VN1R1, DYNLRB2, SLC12A4, H4C7, SPAG9, MAMDC4, YJEFN3, OPRM1, ARPP19, PCDH7, FAM149A, ZNF827, LGR6,
CHAT, TMEM218, HSPG2, HHIPL2, C17orf75, VTI1A, CCNG2, BAZ1A, RASA4, SHROOM4, TMEM63B, AFF3, RGL2, DACH2, AKAP1, MTMR4, CDX4, CBY2, GABRA5, ABCF3, ELOA, POLE4, CXCL2, NLRC5, PLGRKT,
NTAN1, ZNF567, H3C10, CBR4, YIPF1, SLC50A1, KIFAP3, TOX, PNPLA7, HTR3E, MAMLD1, SETX, TMPRSS11D, PLA2G4B, MAT2B, FEZF1, ESAM, ABCA10, DNMT3B, HID1, C9orf152, ABR, PHYHD1, HLA-DPB1, PAFAH2,
TUT7, UROC1, FCGR2B, ZNF343, HOXD13, RNF103, OR56B4, RGS16, KRTAP24-1, HRAS, KLF12, ANOS1, HSD17B13, APOOL, TAFA5, ZSCAN30, CTSE, ARHGEF28, TMEM17, RUNX3, ZSCAN10, ACP2, SFR1, PRKAR1B, UBA7,
SGK3, TTPAL, KBTBD8, SLC37A2, AIPL1, UBQLN2, CSTF2T, DMRT3, DIPK1B, KHDRBS2, EMX2, PIGY, MIB1, MAP4K4, KLK10, CYP27C1, ASZ1, C8orf33, MDFI, FAAP20, TMCC2, CNNM4, UCHL1, KHNYN, SAA4,
PUM2, DUOX1, ING4, RHPN1, PDLIM5, PDPR, ADAM15, MAP7D3, WDR54, STEAP1, KPNA7, RC3H2, ZNF891, SPATA46, DNAJC30, SELENOM, CRBN, ARRB2, CUEDC2, IDE, BAG1, RHBDL1, ZNF839, PCDHA2, DCUN1D1,
CYP4A22, QTGAL, SERPINF1, CS, HIKESHI, VWA7, CCND3, PSPC1, ATXN2, VWF, ALMS1, ANKRD65, POFUT3, ANPEP, TTC3, OR8B4, PFN4, MGST3, ASB9, PPP2CB, FBN2, MYO18A, CFAP184, ERBB4, PIGG,
RAVER1, HLTF, PRTG, TMEM47, ADGRB3, GAD1, TMEM192, CHPT1, RNF151, HOXA1, SLC16A2, ASAP1, CYP11B2, SCN4B, C3orf52, DRC8, G6PC3, ZNF829, CDYL, HPX, CENPO, ARHGAP27, DGCR6, NPTN, STRIP2,
CRB2, CCBE1, CIP2A, BACE2, USP51, RPUSD3, CEP78, TMED7, GASK1B, TMEM200A, ZFAND2B, CNPY2, GCNT4, GASK1A, AMT, GPR25, PCDHGA1, FIGLA, SYT10, DNAL1, PVRIG, TEX11, FAR2, ALKBH2, TPRG1L,
LRRC8B, ZNF696, TM6SF2, NCCRP1, VANGL2, GPR137C, ULK2, FOXN1, ESR1, CIPC, NAPB, AKIRIN1, FAM131B, NUDT16L1, AREL1, KCNJ14, XYLT2, SPAG16, FBLIM1, LZTFL1, RMND5A, SCAF1, BTBD6, MANF, ARRB1,
STX8, BOLL, SWT1, A1BG, KCNAB2, ZNF730, OR4S2, UQCC3, GOPC, SOSTDC1, MZF1, TTC31, ASB5, ATG2B, EXTL1, GPR75, DHX32, BTD, FCER1G, DDHD1, ACD, COL4A2, C1orf50, SFXN1, SIDT1,
EIF3K, SIRT5, PLCL1, UGT1A1, ST6GALNAC2, NOA1, SLC27A6, GDF6, MS4A10, REXO4, VPS13C, GLO1, SFXN4, ZNF304, CD28, KLC3, SLC25A43, NWD1, CTSA, CYSTM1, PTBP2, ZYG11B, CYP20A1, MRPS30, PGBD4,
ATG12, LRRC59, BAZ1B, DIAPH1, AGO1, CALCB, RAI14, HELZ, GABBR1, TMX4, LYL1, STS, RNASEH1, C3orf80, GATD3, NMRK2, RNF114, CCNI, ZNF175, KRABD2, OAS2, SLC17A3, APOBEC3H, GPATCH2, GLUD1,
GPR171, HELQ, SLC39A12, SIGLEC15, ZNF689, ARV1, AADACL2, PIERCE1, KIAA2013, SPNS2, MYOZ2, TCTN3, SELENOS, C11orf21, HBEGF, OR4C15, TNFSF13B, HS6ST2, ELANE, SVBP, GALNT11, AKAP7, CCDC184, FYTTD1, ZNF792,
RSPO4, PHKB, SLAMF9, DTD1, GPR82, EFCAB7, GRM4, MAPK4, VAT1, ART5, NECAB3, HERPUD2, TM6SF1, HAGHL, NDUFA10, TBC1D10B, H1-8, APC, USP54, LGALS3BP, TRIM61, OR8G5, CKAP2L, SNX17, GLP1R,
ARID5B, CCDC42, MAGI3, PPP2R5B, LDOC1, SMIM29, SOX9, APOBEC3C, DNASE1L3, PPM1M, OR2G6, PREX1, TBC1D4, SGCZ, FGF22, AIMP2, LACC1, IGLL5, PHYKPL, ISL2, TRIM47, TMEM14A, SELENOV, APBA2, ESPNL,
ODAD2, KATNAL1, OR1J1, BLTP2, SIGLEC7, MAGT1, MNX1, UQCC6, LORICRIN, SCG5, SNX6, TRIM56, CTNND2, GRHL3, CLUH, OR14A16, FTL, MTFP1, CHST11, UBTD1, C12orf60, OR4K15, EIF5B, LRRC39, GATAD2A,
RCBTB2, DMP1, H1-2, ANXA13, C17orf58, ATRAID, JAK3, ESD, JPT1, ME1, KCNQ3, MAP2K2, PLEKHB1, OGDHL, OR52L1, DOK7, ARL6IP1, KLHL21, ANKDD1B, LY6G6C, KLHL13, QSOX2, PLEKHD1, STEAP2, ADRA2C,
BBOF1, VWA3A, SDR39U1, LMO4, RS1, WASHC2C, CIDEC, RNF34, CYP4F22, BHMT, IFT43, OR5K4, JSRP1, AXIN2, PLBD2, SNCA, OR52K2, GREM2, SETBP1, PHF2, PEX1, PLEKHN1, C2orf68, TBX10, MXD3,
PRDM6, TM2D2, SMURF2, TXNL1, LOC391003, TYW2, PROZ, DYNLT4, HIF1AN, ARF5, DRAM1, GPR19, TRIM65, MAPDA, KCTD2, CBX2, UNC13B, KLC1, HTR1E, IGF1, IER3IP1, TIFAB, UBE4A, NKX6-2, CHRAC1,
HES6, ALG10B, HCFC2, DUSP13B, YAF2, CCDC82, CPNE3, FAM216B, UGT1A8, UBE2F, ZNF486, MRPL19, MFAP5, PROCA1, FAM163A, KIF13A, LRRC41, PRR11, XRRA1, CFAP91, PTPN20, GRIA4, FMN1, CLIC4, TRAF6,
FAM86B2, IFNA2, SPAG1, PCP4L1, RELL2, CYB5A, LEFTY2, MAGEC2, LRRC37A3, TEFM, TPD52, SCN11A, PROX1, MKRN1, GCNA, ARR3, PDE5A, PLEKHG6, PRDM11, UBOX5
